# ZBTB25 (zinc finger and BTB domain containing 25)

Organism: Homo sapiens
Source: ChEA3 tissue library, other lower GI
Content: genes co-expressed with the factor in samples of this tissue

Co-expressed genes (300):
USP8, ZNF793, YIPF4, TUBD1, TSPAN10, ZNF791, SLC35E3, ZNF26, AC073065.3, ZNF234, GOSR1, PNPT1, LARP1B, RNPC3, FBXL20, ZBTB8A, ZNF506, ZNF273, HSPA4L, ZNF8, LIN52, CFAP97D1, C3orf62, RSPH3, TRIM72,
MPV17L, GABPB2, EXPH5, KIR3DX1, NPFFR1, METTL21A, ZNF431, CD200, MTDH, TAF1D, ZNF383, ZNF665, ARID4B, METTL2B, RASEF, DDX46, C5AR2, ZNF302, MCF2L2, EXOSC6, RP4-701O16.5, UPF2, ZNF844, SCRG1, ANKRD12,
CACNA1A, ZNF556, SLTM, NUGGC, RP1-34L19.1, AC025335.1, PGBD4, RPS6KA5, P2RX5-TAX1BP3, POLN, ZNF430, ZBTB8B, HEPACAM, ZNF7, SH2D3A, MEFV, KIF6, HELB, SGK3, DRAXIN, PTPN2, HINFP, IFT54, RASGRP3, FAM227A,
ZNF382, MCPH1, CCDC90B, GPAA1P2, CICP27, VASH2, FAM221A, ZNF70, TMEM68, FAM177A1, DNAAF1, PAAF1, SLC19A4P, MTA3, SAG, NEMF, DNAJC24, ZNF583, RBM39, BDP1, SMARCC1, ORC6, MLANA, IHO1, PTGR2,
SRP19, ETFBKMT, ZNF567, ZNF774, BBOF1, FRMPD1, XPNPEP3, GIGYF2, MEMO1, ZNF283, ANKRD18A, DDX52, CLIP1, AHI1, AP006285.1, AP006285.2, TATDN3, MTO1, RSRC2, AP4S1, GDPGP1, PHACTR4, CYP1A2, SYAP1, SHOX,
SHTN1, DNAL1, KCNG4, CSF2RA, AC074019.2, TMEM192, DYNC1I2, ANKRD20A1, OTUD7B, AC069542.1, OR7D2, TVP23C, CFAP251, TTPAL, FAM110D, ZNF713, UQCRHL, C17orf75, RSKR, MPHOSPH8, CRPPA, CCDC122, LYRM7, FCAR, TNFRSF9,
CHAF1B, C15orf40, FBXO36, LRCH3, DHFR2, CTD-2026D20.3, RSBN1L, LRRFIP1, SNX22, CEP104, FBXO27, TADA2A, HCAR1, CCDC191, TSLIG3C, SGO2, PRRG4, ZNF329, NUBPL, RHEX, ZC3H12D, TRIM73, LRRC57, TMEM40, SLC25A33,
NEK5, C6orf141, KLK11, ZNF101, RP11-345J4.5, HEBP2, BBS5, CABP4, RNF168, AC004019.10, VPS53, TRAPPC2, GPR82, MORN3, AAK1, PLIN5, PRP4K, HYKK, EIF5B, ZMYND8, RDH13, AC019109.1, RHD, MITD1, KCNJ5,
ZNF419, PRRG3, ATXN2, HINT3, AIRIM, CFAP221, TMEM266, RASGRP4, ZFP42, PEX26, RP11-680E19.1, ANKRD36B, DUSP28, PLA2G2C, PCBD2, PRRC2C, RP11-307A17.2, DISP2, DOCK8-AS1, LRRC2, RIPPLY3, RP11-1223D19.1, MINDY2, DYNC2I1, SPAG1,
SIRT5, AK9, SPRYD4, NOM1, GIPR, SENP7, EFCAB11, TBCCD1, CDK11A, PRXL2C, LRRD1, RP11-383F6.1, CMB9-22P13.1, E2F3P2, ZNF611, EIF3J, KIAA1958, ZBTB43, RIMS2, LRRC69, YTHDC1, TTYH1, PCNX2, GBP1P1, WHAMM,
ESYT3, ZNF554, TMEM116, TCF23, RPP14, CXorf38, NBPF9, PLCB4, GYG2P1, SLC35E1, CHST12, PROSER2, CYP20A1, TLCD2, TLCD3B, POLR1G, CACNG8, SEPTIN12, SCAND2P, TLR7, ERC2, GPR155, GEMIN6, C6orf163, ZCCHC2,
RFC1, LA16C-431H6.6, ARB2A, PRR19, MTHFD2P1, CABYR, GFOD2, FBXW10, RP11-566K19.12, STPG1, ZNF66, ZNF490, GPR12, RP11-44M6.3, CDKAL1, MTCO2P22, DDX25, ZNF268, AFG2A, CYP3A43, SFXN2, FAM186A, ANKLE2, POU2AF1, IRX3
